Organism: Rattus norvegicus
Source: Rat Genome Database disease ontology annotations
Evidence codes: ISO sequence orthology

Genes annotated directly (1):
- Sec61a1 (SEC61 translocon subunit alpha 1): ISO from ClinVar; ISO from OMIM

Disease: severe congenital neutropenia 11
An autosomal dominant severe congenital neutropenia characterized by the onset of recurrent infections, mainly bacterial, in early childhood and that has material basis in heterozygous mutation in the SEC61A1 gene on chromosome 3q21.3.
Identifier: DOID:0061350
Synonyms: NEUTROPENIA, SEVERE CONGENITAL, 11, AUTOSOMAL DOMINANT; SCN11; severe congenital neutropenia 11
Parent terms: is a autosomal dominant severe congenital neutropenia
